Gene set: cgmp
Organism: Homo sapiens
Source: Harmonizome dataset Phosphosite Textmining Biological Term Annotations
Set type: biological term
Association: protein-biological term associations by occurrence of biological term in abstracts of publications describing phosphosite on protein
Measurement: association by text-mining

Genes (91):
- ACACA (acetyl-CoA carboxylase alpha)
- AKT1 (AKT serine/threonine kinase 1)
- AQP2 (aquaporin 2)
- BAD (BCL2 associated agonist of cell death)
- CCDC80 (coiled-coil domain containing 80)
- CEBPB (CCAAT enhancer binding protein beta)
- CHRNA7 (cholinergic receptor nicotinic alpha 7 subunit)
- CLNS1A (chloride nucleotide-sensitive channel 1A)
- CNGA1 (cyclic nucleotide gated channel subunit alpha 1)
- CNGB1 (cyclic nucleotide gated channel subunit beta 1)
- CNGB3 (cyclic nucleotide gated channel subunit beta 3)
- CREB1 (cAMP responsive element binding protein 1)
- CTNNB1 (catenin beta 1)
- EGFR (epidermal growth factor receptor)
- ELK1 (ETS transcription factor ELK1)
- GABRB1 (gamma-aminobutyric acid type A receptor subunit beta1)
- GABRG2 (gamma-aminobutyric acid type A receptor subunit gamma2)
- GKAP1 (G kinase anchoring protein 1)
- GNAZ (G protein subunit alpha z)
- GRK2 (G protein-coupled receptor kinase 2)
- GRM7 (glutamate metabotropic receptor 7)
- GSK3B (glycogen synthase kinase 3 beta)
- GTF2I (general transcription factor IIi)
- GUCY1A1 (guanylate cyclase 1 soluble subunit alpha 1)
- GUCY1B1 (guanylate cyclase 1 soluble subunit beta 1)
- HCN2 (hyperpolarization activated cyclic nucleotide gated potassium and sodium channel 2)
- HMGN2 (high mobility group nucleosomal binding domain 2)
- HSPB1 (heat shock protein family B (small) member 1)
- HSPB6 (heat shock protein family B (small) member 6)
- INSR (insulin receptor)
- ITPR1 (inositol 1,4,5-trisphosphate receptor type 1)
- KCNMA1 (potassium calcium-activated channel subfamily M alpha 1)
- LASP1 (LIM and SH3 protein 1)
- LIPE (lipase E, hormone sensitive type)
- MAPK1 (mitogen-activated protein kinase 1)
- MAPK14 (mitogen-activated protein kinase 14)
- MAPK3 (mitogen-activated protein kinase 3)
- MAPK8 (mitogen-activated protein kinase 8)
- MAPK9 (mitogen-activated protein kinase 9)
- MARCKS (myristoylated alanine rich protein kinase C substrate)
- MSN (moesin)
- MYL9 (myosin light chain 9)
- MYLK (myosin light chain kinase)
- NOS1 (nitric oxide synthase 1)
- NOS3 (nitric oxide synthase 3)
- NPR2 (natriuretic peptide receptor 2)
- NTRK1 (neurotrophic receptor tyrosine kinase 1)
- NTRK2 (neurotrophic receptor tyrosine kinase 2)
- PAK1 (p21 (RAC1) activated kinase 1)
- PAK2 (p21 (RAC1) activated kinase 2)
- PDE11A (phosphodiesterase 11A)
- PDE3B (phosphodiesterase 3B)
- PDE5A (phosphodiesterase 5A)
- PDE6G (phosphodiesterase 6G)
- PDE6H (phosphodiesterase 6H)
- PGAP3 (post-GPI attachment to proteins phospholipase 3)
- PKD2 (polycystin 2, transient receptor potential cation channel)
- PLCB3 (phospholipase C beta 3)
- PLN (phospholamban)
- PPP1R12A (protein phosphatase 1 regulatory subunit 12A)
- PPP1R17 (protein phosphatase 1 regulatory subunit 17)
- PPP1R1B (protein phosphatase 1 regulatory inhibitor subunit 1B)
- PRKAA1 (protein kinase AMP-activated catalytic subunit alpha 1)
- PRKAR1A (protein kinase cAMP-dependent type I regulatory subunit alpha)
- PRKAR2A (protein kinase cAMP-dependent type II regulatory subunit alpha)
- PRKG1 (protein kinase cGMP-dependent 1)
- PRKG2 (protein kinase cGMP-dependent 2)
- PTS (6-pyruvoyltetrahydropterin synthase)
- RAP1GAP2 (RAP1 GTPase activating protein 2)
- RGS2 (regulator of G protein signaling 2)
- RGS4 (regulator of G protein signaling 4)
- RHO (rhodopsin)
- RHOA (ras homolog family member A)
- RPS6KB1 (ribosomal protein S6 kinase B1)
- RYR1 (ryanodine receptor 1)
- SF1 (splicing factor 1)
- SFN (stratifin)
- SLC6A4 (solute carrier family 6 member 4)
- SLC9A3 (solute carrier family 9 member A3)
- SMAD3 (SMAD family member 3)
- SPN (sialophorin)
- SRC (SRC proto-oncogene, non-receptor tyrosine kinase)
- STAR (steroidogenic acute regulatory protein)
- STMN1 (stathmin 1)
- TNNI3 (troponin I3, cardiac type)
- TP53 (tumor protein p53)
- TRPC3 (transient receptor potential cation channel subfamily C member 3)
- TRPC6 (transient receptor potential cation channel subfamily C member 6)
- TSPYL2 (TSPY like 2)
- TTN (titin)
- VASP (vasodilator stimulated phosphoprotein)
